ARHGDIB (Homo sapiens): relations recorded in curated interaction databases

ARHGDIB interacts with ACOT7 (BioGRID) [PMID 35008187]; AGPAT1 (BioGRID) [PMID 33961781]; ANKRD1 (IntAct/BioGRID) [PMID 23414517]; APP (BioGRID) [PMID 21832049]; BCL6 (BioGRID) [PMID 35008187]; CASP3 (IntAct/DIP/HPRD) [PMID 8626669, 18723680]; CASP7 (IntAct/DIP) [PMID 18723680]; CCR1 (BioGRID) [PMID 33961781]; CDC42 (HPRD) [PMID 9799233]; CDH1 (BioGRID) [PMID 25468996]; EZR (HPRD) [PMID 9287351]; FBXL5 (BioGRID) [PMID 27383304]; FOS (IntAct) [PMID 32814053]; GNG8 (BioGRID) [PMID 33961781]; GRB2 (IntAct) [PMID 32814053]; KLK10 (BioGRID) [PMID 33961781]; OARD1 (BioGRID) [PMID 35831314]; RAB11A (BioGRID) [PMID 37232246]; RAB25 (BioGRID) [PMID 37232246]; RAC1 (IntAct/BioGRID) [PMID 21900206]; RAC2 (BIND/IntAct/BioGRID) [PMID 10655614]; RAC3 (IntAct/BioGRID) [PMID 21900206]; RHOA (BioGRID/HPRD) [PMID 9799233, 26344197]; RHOC (BioGRID) [PMID 26344197]; RHOG (IntAct) [PMID 33513601].
ARHGDIB interacts with RHOH (BioGRID/HPRD) [PMID 11368848, 11809807]; RIGI (BioGRID) [PMID 32513696]; SARAF (BioGRID) [PMID 33961781]; SLC26A6 (BioGRID) [PMID 33961781]; SSUH2 (BioGRID) [PMID 33961781]; STX17 (BioGRID) [PMID 33961781]; SUMO4 (BioGRID) [PMID 26344197]; TAF1 (BIND) [PMID 12808131]; TMEM8B (BioGRID) [PMID 33961781]; U2AF2 (BioGRID) [PMID 26641092]; UBE3A (BioGRID) [PMID 26506232]; UFM1 (IntAct/BioGRID) [PMID 21900206]; UQCRC1 (IntAct) [PMID 32814053]; VAV1 (BIND/BioGRID/HPRD) [PMID 10664460, 12386169]; WSB1 (BioGRID) [PMID 26424695]; ZBTB1 (BioGRID) [PMID 24657165].